Organism: Rattus norvegicus
Source: Gene Ontology annotations
Aspect: biological process
Evidence codes: IEA electronic annotation; IMP mutant phenotype; ISO sequence orthology; ISS sequence or structural similarity

Genes annotated directly (3):
- Aifm2 (AIF family member 2, ferroptosis suppressor): involved in, IEA; ISO
- Hmgcr (3-hydroxy-3-methylglutaryl-CoA reductase): involved in, IMP PMID:17192694
- Nqo1 (NAD(P)H quinone dehydrogenase 1): involved in, ISS; ISO

Further genes annotated to more specific terms (16):
- Coq2 (coenzyme Q2, polyprenyltransferase)
- Coq3 (coenzyme Q3 methyltransferase)
- Coq4 (coenzyme Q4)
- Coq5 (coenzyme Q5, methyltransferase)
- Coq6 (coenzyme Q6 monooxygenase)
- Coq7 (coenzyme Q7, hydroxylase)
- Coq8a (coenzyme Q8A)
- Coq8b (coenzyme Q8B)
- Coq9 (coenzyme Q9)
- Fdx2 (ferredoxin 2)
- Fdxr (ferredoxin reductase)
- Ndufa9
- Pdss1 (decaprenyl diphosphate synthase subunit 1)
- Pdss2 (decaprenyl diphosphate synthase subunit 2)
- Rtn4ip1 (reticulon 4 interacting protein 1)
- Ubiad1 (UbiA prenyltransferase domain containing 1)

GO term: ubiquinone metabolic process
The chemical reactions and pathways involving ubiquinone, a lipid-soluble electron-transporting coenzyme.
Identifier: GO:0006743
Synonyms: coenzyme Q metabolic process; coenzyme Q metabolism; ubiquinone metabolism
Parent terms: is a quinone metabolic process
Child terms with annotated genes: ubiquinone biosynthetic process (16)
